Relations of Homo sapiens ASCC1 in MSigDB transcription factor motif sets, through Pathway Commons

ASCC1 has its expression controlled by ESRRA.